growth plate cartilage chondrocyte proliferation (GO:0003419)
Mus musculus, miEAA, GO Annotations indirect mature

microRNAs (24):
- mmu-miR-1187
- mmu-miR-135a-5p
- mmu-miR-135b-5p
- mmu-miR-17-5p
- mmu-miR-19b-3p
- mmu-miR-1b-5p
- mmu-miR-26a-5p
- mmu-miR-301b-3p
- mmu-miR-335-3p
- mmu-miR-377-3p
- mmu-miR-425-5p
- mmu-miR-451a
- mmu-miR-466a-5p
- mmu-miR-466d-5p
- mmu-miR-466e-5p
- mmu-miR-466f-3p
- mmu-miR-466i-5p
- mmu-miR-466k
- mmu-miR-466l-5p
- mmu-miR-466m-3p
- mmu-miR-466o-3p
- mmu-miR-466p-5p
- mmu-miR-543-3p
- mmu-miR-758-3p
